response to ATP
Homo sapiens, Harmonizome dataset GO Biological Process Annotations 2023

Any process that results in a change in state or activity of a cell or an organism (in terms of movement, secretion, enzyme production, gene expression, etc.) as a result of an ATP (adenosine 5'-triphosphate) stimulus. (Gene Ontology, GO_0033198)

Link: http://amigo.geneontology.org/amigo/term/GO_0033198
Set type: biological process
Association: gene-biological process associations from curated gene annotations
Measurement: association by literature curation

Genes (21):
ABCC9 CIB2 DGKQ ENPP1 HSP90B1 KCNJ11 NT5E P2RX3 P2RX4 P2RX7 P2RY1 P2RY11 P2RY12 P2RY2 P2RY4 PDXP RYR3 SSH1 TAF1 TRPC3 TRPV1
